Organism: Caenorhabditis elegans
Source: WormEnrichr library GO Biological Process AutoRIF
Set type: genes linked to the term through PubMed papers that mention both

Genes (26):
aak-2, fust-1, ssu-1, sir-2.1, mdt-15, akt-1, lig-4, unc-52, fat-6, smu-2, dop-2, pld-1, age-1, mec-8, daf-2, glh-1, nhr-1, mtl-1, fat-7, acr-16, gld-1, set-17, sod-3, ctl-3, puf-8,
daf-16

Set: mRNA metabolic process (GO:0016071)
